Organism: Homo sapiens
Source: Harmonizome dataset GO Biological Process Annotations 2025
Set type: biological process
Association: gene-biological process associations from curated gene annotations
Measurement: association by literature curation

Genes (19):
- ARL6 (ARF like GTPase 6)
- BBS2 (Bardet-Biedl syndrome 2)
- BBS5 (Bardet-Biedl syndrome 5)
- BBS7 (Bardet-Biedl syndrome 7)
- BLOC1S3 (biogenesis of lysosomal organelles complex 1 subunit 3)
- BLOC1S5 (biogenesis of lysosomal organelles complex 1 subunit 5)
- BLOC1S6 (biogenesis of lysosomal organelles complex 1 subunit 6)
- GPR143 (G protein-coupled receptor 143)
- MKKS (MKKS centrosomal shuttling protein)
- MLPH (melanophilin)
- MREG (melanoregulin)
- MYO5A (myosin VA)
- RAB11A (RAB11A, member RAS oncogene family)
- RAB17 (RAB17, member RAS oncogene family)
- RAB27A (RAB27A, member RAS oncogene family)
- RAB43 (RAB43, member RAS oncogene family)
- SHROOM2 (shroom family member 2)
- VPS33A (VPS33A core subunit of CORVET and HOPS complexes)
- VPS33B (VPS33B late endosome and lysosome associated)

Set: melanosome localization
Any process in which a melanosome is transported to, and/or maintained in, a specific location within the cell. (Gene Ontology, GO_0032400)
Link: http://amigo.geneontology.org/amigo/term/GO:0032400
